Disease: Seckel syndrome 1
Species: Danio rerio
Database: Alliance of Genome Resources disease annotations
Description: A Seckel syndrome that has material basis in homozygous or compound heterozygous mutation in the ATR gene on chromosome 3q23.
Identifier: DOID:0070007
Synonyms: microcephalic primordial dwarfism 1; microcephalic primordial dwarfism I; nanocephalic dwarfism; SCKL1; Seckel-type dwarfism
Parent terms: is a Seckel syndrome; is a microcephaly; is a Facies; is a Dwarfism
Evidence codes: IEA electronic annotation

Associated genes (1):
- atr (ATR checkpoint kinase): implicated via orthology, IEA based on ATR (Hsa)
